regulation of early endosome to late endosome transport
Macaca mulatta, Gene Ontology annotations

Any process that modulates the frequency, rate or extent of early endosome to late endosome transport.

Identifier: GO:2000641
Parent terms: is a regulation of intracellular transport; is a regulation of vesicle-mediated transport
Regulates: regulates early endosome to late endosome transport
Child terms with annotated genes: negative regulation of early endosome to late endosome transport (2); positive regulation of early endosome to late endosome transport (7)
Aspect: biological process
Evidence codes: IBA biological aspect of ancestor; IEA electronic annotation

Genes annotated directly (1):
- DENND10 (DENN domain containing 10): involved in, IBA; IEA

Genes annotated directly: involved in, IEA (6):
- MAPK1 (mitogen-activated protein kinase 1)
- MAP2K1 (mitogen-activated protein kinase kinase 1)
- MAPK3 (mitogen-activated protein kinase 3)
- DNAJC13 (DnaJ heat shock protein family (Hsp40) member C13)
- MAP2K2 (mitogen-activated protein kinase kinase 2)
- SRC (SRC proto-oncogene, non-receptor tyrosine kinase)

Further genes annotated to more specific terms (9):
- DAB2 (DAB adaptor protein 2)
- EZR (ezrin)
- MSN (moesin)
- NF2 (NF2, moesin-ezrin-radixin like (MERLIN) tumor suppressor)
- PTPN23 (protein tyrosine phosphatase non-receptor type 23)
- RAB21 (RAB21, member RAS oncogene family)
- RDX (radixin)
- SNX12 (sorting nexin 12)
- SNX3 (sorting nexin 3)
